Organism: Homo sapiens
Source: Harmonizome dataset GeneRIF Biological Term Annotations
Set type: biological term
Association: gene-biological term associations from literature-supported statements describing functions of genes
Measurement: association by literature curation

Genes (97):
- ADM (adrenomedullin)
- CYP3A4 (cytochrome P450 family 3 subfamily A member 4)
- PDE5A (phosphodiesterase 5A)
- FLT1 (fms related receptor tyrosine kinase 1)
- COL4A5 (collagen type IV alpha 5 chain)
- HLA-DRB1 (major histocompatibility complex, class II, DR beta 1)
- PRMT1 (protein arginine methyltransferase 1)
- NPHS1 (NPHS1 adhesion molecule, nephrin)
- NOS3 (nitric oxide synthase 3)
- PTX3 (pentraxin 3)
- CTSL (cathepsin L)
- NPHS2 (NPHS2 stomatin family member, podocin)
- AGT (angiotensinogen)
- ACTN4 (actinin alpha 4)
- SIRT1 (sirtuin 1)
- STAT4 (signal transducer and activator of transcription 4)
- AMBP (alpha-1-microglobulin/bikunin precursor)
- HPSE (heparanase)
- ACACB (acetyl-CoA carboxylase beta)
- TLR4 (toll like receptor 4)
- HMOX1 (heme oxygenase 1)
- STAT1 (signal transducer and activator of transcription 1)
- ANGPTL4 (angiopoietin like 4)
- CST3 (cystatin C)
- HAVCR1 (hepatitis A virus cellular receptor 1)
- OCRL (OCRL inositol polyphosphate-5-phosphatase)
- MMP2 (matrix metallopeptidase 2)
- INPPL1 (inositol polyphosphate phosphatase like 1)
- NR3C2 (nuclear receptor subfamily 3 group C member 2)
- DDR1 (discoidin domain receptor tyrosine kinase 1)
- ACE2 (angiotensin converting enzyme 2)
- MIR186 (microRNA 186)
- F3 (coagulation factor III, tissue factor)
- AHSG (alpha 2-HS glycoprotein)
- VEGFA (vascular endothelial growth factor A)
- CDKN1B (cyclin dependent kinase inhibitor 1B)
- SYNPO (synaptopodin)
- CYP4A11 (cytochrome P450 family 4 subfamily A member 11)
- PGF (placental growth factor)
- FGF23 (fibroblast growth factor 23)
- PAPPA (pappalysin 1)
- SPP1 (secreted phosphoprotein 1)
- COL4A4 (collagen type IV alpha 4 chain)
- HGF (hepatocyte growth factor)
- TFPI (tissue factor pathway inhibitor)
- WT1 (WT1 transcription factor)
- C4A (complement C4A (Chido/Rodgers blood group))
- C4B (complement C4B (Chido/Rodgers blood group))
- NPPB (natriuretic peptide B)
- S100A8 (S100 calcium binding protein A8)
- CCL2 (C-C motif chemokine ligand 2)
- SDC1 (syndecan 1)
- APOL1 (apolipoprotein L1)
- ACKR1 (atypical chemokine receptor 1 (Duffy blood group))
- CLCN5 (Cl-/H+ antiporter 5)
- CYP2C9 (cytochrome P450 family 2 subfamily C member 9)
- SPINK1 (serine peptidase inhibitor Kazal type 1)
- JAG1 (jagged canonical Notch ligand 1)
- PSMB8 (proteasome 20S subunit beta 8)
- TNFRSF1B (TNF receptor superfamily member 1B)
- SLC12A3 (solute carrier family 12 member 3)
- LCN2 (lipocalin 2)
- HPSE2 (heparanase 2 (inactive))
- IL1A (interleukin 1 alpha)
- HP (haptoglobin)
- ENG (endoglin)
- ADIPOQ (adiponectin, C1Q and collagen domain containing)
- LPA (lipoprotein(a))
- B2M (beta-2-microglobulin)
- ACE (angiotensin I converting enzyme)
- ENAH (ENAH actin regulator)
- CHI3L1 (chitinase 3 like 1)
- PLA2R1 (phospholipase A2 receptor 1)
- THBS1 (thrombospondin 1)
- CCKAR (cholecystokinin A receptor)
- TRA (T cell receptor alpha locus)
- CCN2 (cellular communication network factor 2)
- TNFSF12 (TNF superfamily member 12)
- CFL1 (cofilin 1)
- CLDN1 (claudin 1)
- TNFRSF1A (TNF receptor superfamily member 1A)
- SMARCAL1 (SNF2 related chromatin remodeling annealing helicase 1)
- PAX2 (paired box 2)
- NAMPT (nicotinamide phosphoribosyltransferase)
- TGFB1 (transforming growth factor beta 1)
- HPX (hemopexin)
- NOTCH2 (notch receptor 2)
- APOE (apolipoprotein E)
- KL (klotho)
- SCNN1G (sodium channel epithelial 1 subunit gamma)
- COL4A3 (collagen type IV alpha 3 chain)
- CUBN (cubilin)
- ILK (integrin linked kinase)
- SLC9A3 (solute carrier family 9 member A3)
- CNDP1 (carnosine dipeptidase 1)
- C1GALT1 (core 1 synthase, glycoprotein-N-acetylgalactosamine 3-beta-galactosyltransferase 1)
- TRPV5 (transient receptor potential cation channel subfamily V member 5)

Set: proteinuria
